PMC2683871__F6
Homo sapiens, Harmonizome dataset PFOCR Pathway Figure Associations 2023

p53-regulated pathway analysis using the Ingenuity Pathway Knowledge Base (IPKB) (Pathway Figure Optical Character Recognition, )

Study: PMC2683871
Link: https://pfocr.wikipathways.org/figures/PMC2683871__F6.html
Set type: pathway

Genes (32):
AK1, CCNE2, CCNH, CD82, CDC14A, CSTF1, CYFIP2, DDIT4, E2F1, ESR1, HMGN2, JMY, KLF6, MMP3, NFKB1, NFKB2, NR3C1, PEG3, PERP, PHLDA1, PLK2, S100A4, SERPINE1, SESN1, SON,
SUB1, TANK, THBD, TP53, TP53INP1, TSG101, ZNF148
